Organism: Dictyostelium discoideum
Source: Gene Ontology annotations
Aspect: biological process
Evidence codes: IEA electronic annotation

Genes annotated directly (1):
- DDB_G0269502 (hypothetical protein): involved in, IEA

Further genes annotated to more specific terms (1):
cchl

GO term: protein-heme linkage
The covalent linkage of heme and a protein.
Identifier: GO:0017003
Synonyms: protein-haem linkage
Parent terms: is a protein-tetrapyrrole linkage
Child terms with annotated genes: cytochrome c-heme linkage (1)
